Sphinganine 1-phosphate
Homo sapiens, Harmonizome dataset MW Enzyme Metabolite Associations

A sphingoid 1-phosphate that is the monophosphorylated derivative of sphinganine. (Chemical Entities of Biological Interest Ontology, CHEBI_16893)

Link: https://www.kegg.jp/entry/C01120
Set type: metabolite
Association: protein-metabolite associations from low-throughput or high-throughput metabolomics studies
Measurement: association by data aggregation

Genes (8):
SGPP2, SGPP1, PLPP1, PLPP2, SGPL1, SPHK1, SPHK2, PLPP3
